# C-8 sterol isomerase activity

Organism: Candida tropicalis MYA-3404
Source: Gene Ontology annotations
Aspect: molecular function
Evidence codes: IEA electronic annotation

Catalysis of the reaction: fecosterol = episterol.

Genes annotated directly (2):
- CTRG_03653 (ERG2 family protein): enables, IEA
- ERG2 (C-8 sterol isomerase): enables, IEA

Identifier: GO:0000247
Synonyms: delta-8-delta-7 sterol isomerase activity
Parent terms: is a intramolecular oxidoreductase activity, transposing C=C bonds
